GO term: negative regulation of type I interferon-mediated signaling pathway
Species: Danio rerio
Database: Gene Ontology annotations
Description: Any process that decreases the rate, frequency or extent of a type I interferon-mediated signaling pathway.
Identifier: GO:0060339
Synonyms: negative regulation of type I interferon-mediated signalling pathway
Parent terms: is a negative regulation of cytokine-mediated signaling pathway; is a negative regulation of innate immune response; is a regulation of type I interferon-mediated signaling pathway
Regulates: negatively regulates type I interferon-mediated signaling pathway
Aspect: biological process
Evidence codes: IMP mutant phenotype; ISS sequence or structural similarity

Genes annotated directly (4):
- samhd1a (SAM domain and HD domain 1a): involved in, ISS
- ythdf2 (YTH N6-methyladenosine RNA binding protein F2): involved in, ISS
- pias4a (protein inhibitor of activated STAT, 4a): acts upstream of or within, IMP PMID:22345667
- mettl3 (methyltransferase like 3): involved in, ISS
